Organism: Homo sapiens
Source: Harmonizome dataset HMDB Metabolites of Enzymes
Set type: metabolite
Association: protein-metabolite associations by manual literature curation
Measurement: association by literature curation

Genes (34):
APOA1 APOA4 APOA5 APOB APOC3 APOE CD36 CEL CES1 CETP CPT1A CPT1B CPT2 DGAT1 DGAT2 LIPA LIPC LIPE LIPF LIPG LPL MGLL MOGAT1 MOGAT2 MOGAT3
MTTP P4HB PLB1 PNLIP PNLIPRP1 PNLIPRP2 PNPLA3 PNPLA4 SLC27A1

Gene list: TG(24:0/18:2(9Z,12Z)/18:2(9Z,12Z))
Link: http://www.hmdb.ca/metabolites/HMDB47374
